Organism: Bos taurus
Source: Gene Ontology annotations
Aspect: biological process
Evidence codes: IEA electronic annotation

Genes annotated directly (1):
- UROD (uroporphyrinogen decarboxylase): involved in, IEA

Further genes annotated to more specific terms (5):
ABCC2 BLVRA BLVRB HMOX1 HMOX2

GO term: porphyrin-containing compound catabolic process
The chemical reactions and pathways resulting in the breakdown of any member of a large group of derivatives or analogs of porphyrin. Porphyrin consists of a ring of four pyrrole nuclei linked each to the next at their alpha positions through a methine group.
Identifier: GO:0006787
Parent terms: is a porphyrin-containing compound metabolic process; is a tetrapyrrole catabolic process
Child terms with annotated genes: heme oxidation (2); heme catabolic process (4)
